20035825-TableS8a
Homo sapiens, Harmonizome dataset GeneSigDB Published Gene Signatures

Study: PMID:20035825
Link: http://genesigdb.org/genesigdb/signaturedetail.jsp?signatureId=20035825-TableS8a
Set type: PubMedID
Association: gene-PubMedID associations by PubMedID of publication reporting gene signature
Measurement: association by data aggregation

Genes (43):
CYP3A5, FRZB, NR1H4, SAA1, APOL1, ANXA8L1, SERPINE1, HPGD, ERRFI1, TFCP2L1, DKK3, BCO2, MSMO1, SERINC2, PRKAG2, FRAT2, ACSL1, ALOX5AP, PLA2G3, HAO1, SERPINA3, APOL2, DUSP1, ECH1, AOX1,
BCL6, SELENOP, SFRP5, ANGPTL4, FGA, SGMS2, KNG1, CD59, CYP3A4, PTGDS, PLA2G10, GGT5, NFE2L1, HSD11B2, C3, GMPR, CCN4, C1R
